nephrotic syndrome type 4
Rattus norvegicus, Rat Genome Database disease ontology annotations

A familial nephrotic syndrome that has material basis in heterozygous mutation in the WT1 gene on chromosome 11p13.

Identifier: DOID:0080383
Synonyms: NPHS4
Parent terms: is a autosomal dominant disease; is a familial nephrotic syndrome
Evidence codes: ISO sequence orthology

Genes annotated directly (1):
- Wt1 (WT1 transcription factor): ISO from OMIM; ISO from ClinVar PMID:10094551
